myoseptum
Danio rerio, ZFIN single-gene phenotypes, by affected structure or process

Identifier: ZFA:0001089
Synonyms: myocommata; myosepta
Parent terms: is a anatomical entity; is a acellular anatomical structure; part of myotome
Child terms with annotated genes: vertical myoseptum (38); horizontal myoseptum (40)
Aspect: zebrafish anatomy

Genes whose perturbation gives this phenotype (45):
- actc1b (actin alpha cardiac muscle 1b): (cellular anatomical structure aggregated) WT + MO1-actc1b ZDB-PUB-150502-3; (cellular anatomical structure aggregated) WT + MO2-actc1b ZDB-PUB-150502-3
- adss1 (adenylosuccinate synthase 1): (U-shaped) AB + MO1-adss1 ZDB-PUB-151028-4; (damaged) AB + MO1-adss1 ZDB-PUB-151028-4; (U-shaped) AB + MO2-adss1 ZDB-PUB-151028-4; 2 more
- ambra1a (autophagy and beclin 1 regulator 1a): (morphology) AB + MO1-ambra1a ZDB-PUB-140613-2; (unstructured) AB + MO1-ambra1a ZDB-PUB-140613-2; (decreased thickness) AB + MO2-ambra1a ZDB-PUB-140613-2
- ambra1b (autophagy and beclin 1 regulator 1b): (morphology) AB + MO1-ambra1b ZDB-PUB-140613-2; (unstructured) AB + MO1-ambra1b ZDB-PUB-140613-2; (decreased thickness) AB + MO2-ambra1b ZDB-PUB-140613-2
- b3galnt2 (beta-1,3-N-acetylgalactosaminyltransferase 2): (partially broken) WT + MO1-b3galnt2 + MO4-tp53 ZDB-PUB-130313-10
- bmp6 (bone morphogenetic protein 6): (osteoclast increased amount) bmp6<hj2/hj2>; cy25Tg/cy25Tg ZDB-PUB-220602-13; (osteoblast decreased amount) bmp6<hj2/hj2>; cy25Tg/cy25Tg ZDB-PUB-220602-13
- borcs8 (BLOC-1 related complex subunit 8): (decreased width) AB/TL + CRISPR1-borcs8 + CRISPR2-borcs8 + CRISPR3-borcs8 ZDB-PUB-231222-5
- col22a1 (collagen, type XXII, alpha 1): (absent) col22a1<zf3608/zf3608> (AB/TU) ZDB-PUB-220315-14; (absent) col22a1<zf3607/zf3607> (AB/TU) ZDB-PUB-220315-14; (fibroblast increased amount) col22a1<zf3608/zf3608> (AB/TU) ZDB-PUB-220315-14
- col6a2 (collagen, type VI, alpha 2): (morphology) WT + MO1-col6a2 ZDB-PUB-150913-3
- col6a4a (collagen, type VI, alpha 4a): (morphology) WT + MO1-col6a4a ZDB-PUB-150913-3
- col6a4b: (morphology) WT + MO1-col6a4b ZDB-PUB-150913-3
- comp (cartilage oligomeric matrix protein): (decreased amount) comp<zf3751/zf3751> (KOLN) ZDB-PUB-221202-1; (increased size) comp<zf3751/zf3751> (KOLN) ZDB-PUB-221202-1; (volumetric density) comp<zf3751/zf3751> (KOLN) ZDB-PUB-221202-1; 5 more
- dag1 (dystroglycan 1): (Fibronectin decreased amount) dag1<hu3072/hu3072> (TU) ZDB-PUB-210601-1; (basement membrane anatomical structure quality) dag1<hu3072/hu3072> (TU) ZDB-PUB-210601-1; (broken) WT + MO1-dag1 ZDB-PUB-100625-14
- disp1 (dispatched RND transporter family member 1): (quality) disp1<th6/th6> ZDB-PUB-060503-2; (quality) disp1<tf18b/tf18b> ZDB-PUB-060503-2; (quality) disp1<tu214/tu214> ZDB-PUB-060503-2; 2 more
- dmd (dystrophin): (absent) dmd<ta222a/ta222a> ZDB-PUB-110328-7; (structure) WT + CRISPR13-dmd + CRISPR14-dmd + CRISPR15-dmd ZDB-PUB-250218-5
- doc: (quality) doc<tt258/tt258> ZDB-PUB-060503-2; (quality) doc<tc233a/tc233a> ZDB-PUB-060503-2; (quality) doc<tt202/tt202> ZDB-PUB-060503-2
- dzip1 (DAZ interacting zinc finger protein 1): (posterior region morphology) dzip1<ts294e/ts294e> ZDB-PUB-970210-11; (posterior region morphology) dzip1<tm79a/tm79a> ZDB-PUB-970210-11
- ext2 (exostosin glycosyltransferase 2): (anatomical region increased distribution) ext2<to79c/to79c>; zf106Tg ZDB-PUB-160713-12
- fer1l6 (fer-1 like family member 6): (irregularly shaped) fer1l6<sa16199/sa16199> ZDB-PUB-181206-11; (irregularly shaped) WT + MO1-fer1l6 ZDB-PUB-181206-11
- fkrp (fukutin related protein): (disorganized) AB + MO2-fkrp ZDB-PUB-091215-30; (decreased distribution) fkrp<zf3515/zf3515> (TU) ZDB-PUB-210601-1; (decreased amount) fkrp<zf3515/zf3515> (TU) ZDB-PUB-210601-1; 8 more
- fut8a (fucosyltransferase 8a (alpha (1,6) fucosyltransferase)): (broken) WT + MO1-fut8a ZDB-PUB-230109-6; (morphology) WT + MO1-fut8a ZDB-PUB-230109-6; (detached from muscle cell) WT + MO1-fut8a ZDB-PUB-230109-6
- gars1 (glycyl-tRNA synthetase 1): (U-shaped) gars1<s266/s266> ZDB-PUB-160325-7; (muscle tendon junction morphology) gars1<s266/s266> ZDB-PUB-160325-7
- gli2a (GLI family zinc finger 2a): (quality) gli2a<ty17a/ty17a> ZDB-PUB-060503-2; (aplastic) gli2a<ty17a/ty17a> ZDB-PUB-970210-11; (aplastic) gli2a<ty119/ty119> ZDB-PUB-970210-11
- gmppb (GDP-mannose pyrophosphorylase B): (increased width) WT + MO1-gmppb ZDB-PUB-130709-76; (damaged) WT + MO1-gmppb ZDB-PUB-130709-76
- hspg2 (heparan sulfate proteoglycan 2): (U-shaped) WT + MO2-hspg2 ZDB-PUB-080429-1; (U-shaped) WT + MO3-hspg2 ZDB-PUB-080429-1
- insm1a (INSM transcriptional repressor 1a): (decreased amount) WT + MO4-tp53 + MO5-insm1a ZDB-PUB-170822-6
- itgb1b (integrin subunit beta 1b): (morphology) itgb1b<pc35/pc35> (TU) ZDB-PUB-181220-11
- lama2 (laminin subunit alpha 2): (broken) lama2<cl501/cl501> (AB) ZDB-PUB-120907-20
- megf10 (multiple EGF-like-domains 10): (curved) WT + MO1-megf10 ZDB-PUB-120301-21; (curved) WT + MO2-megf10 ZDB-PUB-120301-21
- meox1 (mesenchyme homeobox 1): (quality) meox1<tm26/tm26> ZDB-PUB-060503-2; (hypoplastic) meox1<tm26/tm26> ZDB-PUB-970210-11
- mibp2 (muscle-specific beta 1 integrin binding protein 2): (broken) WT + MO1-mibp2 + MO2-mibp2 ZDB-PUB-100625-14; (disorganized) WT + MO1-mibp2 + MO2-mibp2 ZDB-PUB-100625-14
- myof (myoferlin): (increased distribution) WT + MO1-myof ZDB-PUB-190713-4; (increased width) WT + MO1-myof ZDB-PUB-190713-4
- nop56 (NOP56 ribonucleoprotein homolog): (decreased distribution) nop56<sa12582/sa12582> ZDB-PUB-220827-10; (spatial pattern) nop56<sa12582/sa12582> ZDB-PUB-220827-10
- nr3c1 (nuclear receptor subfamily 3, group C, member 1 (glucocorticoid receptor)): (melanocyte disorganized) WT + MO2-nr3c1 ZDB-PUB-110317-12
- prdm1a (PR domain containing 1a, with ZNF domain): (quality) prdm1a<tp39/tp39> ZDB-PUB-060503-2
- ripor2 (RHO family interacting cell polarization regulator 2): (U-shaped) AB + MO3-ripor2 ZDB-PUB-140513-236; (U-shaped) AB + MO4-ripor2 ZDB-PUB-140513-236
- scube2 (signal peptide, CUB domain, EGF-like 2): (quality) scube2<ty97/ty97> ZDB-PUB-060503-2; (quality) scube2<tz310b/tz310b> ZDB-PUB-060503-2; (quality) scube2<tm146c/tm146c> ZDB-PUB-060503-2
- selenon (selenoprotein N): (perforate) WT + MO1-selenon ZDB-PUB-061205-15
- sh3pxd2b (SH3 and PX domains 2B): (accumulation myoseptum Collagen) sh3pxd2b<zf3422/zf3422> (AB) ZDB-PUB-201126-3
- shha (sonic hedgehog signaling molecule a): (quality) shha<tq252/tq252> ZDB-PUB-060503-2; (quality) shha<tbx392/tbx392> ZDB-PUB-060503-2; (quality) shha<tbq70> ZDB-PUB-060503-2; 1 more
- sil1 (SIL1 nucleotide exchange factor): (morphology) AB + MO2-sil1 ZDB-PUB-161030-8; (spatial pattern) AB + MO2-sil1 ZDB-PUB-161030-8
- smo (smoothened, frizzled class receptor): (quality) smo<b577/b577> (AB) ZDB-PUB-060503-2; (broken) smo<unspecified/unspecified> ZDB-PUB-080915-14
- tbcd (tubulin folding cofactor D): (morphology) WT + MO1-tbcd ZDB-PUB-161105-25
- tbxta (T-box transcription factor Ta): (quality) tbxta<b195/b195> ZDB-PUB-060503-2; (quality) tbxta<b160/b160> (AB) ZDB-PUB-060503-2
- tcap (titin-cap (telethonin)): (U-shaped) AB + MO4-tcap ZDB-PUB-220405-19; (structurally discontinuous) AB + MO4-tcap ZDB-PUB-220405-19

Further genes annotated to more specific terms (57):
adarb1a, apobec2a, apobec2b, arhgef28a, atoh8, blzf1, cacnb1, cav1, chodl, chrd, col15a1a, col15a1b, col2a1a, col6a1, dcc, dharma, dpf3, elp3, fxr1, gpc4, grb2b, greb1, gria2a, hdac3, her7,
itga6a, lama1, lamb2, las1l, lurap1, mafba, mef2aa, mir126a, musk, myo18ab, noto, nova2, ntn1a, obscnb, orai1b, phf8, plod2, ptger3, pxna, scxa, scxb, spns1, st8sia3, sulf1, synpo2lb,
tbx6, tcf15, thsd7aa, tp53, tpcn1, unc45b, uox
